CORUM
Organism: Homo sapiens
Source: Enrichr
Each entry lists subunits of a protein complex or assembly.

SNARE complex (HGS, SNAP25, STX13) (human): SNAP25, HGS, STX12
SNARE complex (RINT1, ZW10, p31) (human): ZW10, PSMD8, RINT1
SNARE complex (SNAP23, STX1A) (human): SNAP23, STX1A
SNARE complex (SNAP25, VAMP3, VAMP2, NAPB, STX13) (human): SNAP25, NAPB, VAMP2, STX12, VAMP3
SNARE complex (STX11, VAMP2, SNAP23) (human): SNAP23, VAMP2, STX11
SNARE complex (STX1A, SNAP29) (human): SNAP29, STX1A
SNARE complex (STX2, SNAP23) (human): SNAP23, STX2
SNARE complex (STX4, SNAP23) (human): SNAP23, STX4
SNARE complex (STX4, SNAP23, VAMP1) (human): SNAP23, VAMP1, STX4
SNARE complex (STX4, SNAP23, VAMP2) (human): SNAP23, VAMP2, STX4
SNARE complex (STX4, VAMP1, VAMP7) (human): VAMP7, VAMP1, STX4
SNARE complex (STX4, VAMP8, VAMP3, SNAP23) (human): VAMP8, SNAP23, STX4, VAMP3
SNARE complex (STX6, SNAP23) (human): SNAP23, STX6
SNARE complex (VAMP2, SNAP25, STX13) (human): SNAP25, VAMP2, STX12
SNARE complex (VAMP2, SNAP25, STX1a, CPLX1) (human): SNAP25, CPLX1, VAMP2, STX1A
SNARE complex (VAMP2, SNAP25, STX1a, CPLX1, CPLX3) (human): SNAP25, CPLX1, VAMP2, CPLX3, STX1A
SNARE complex (VAMP2, SNAP25, STX1a, CPLX2) (human): SNAP25, VAMP2, CPLX2, STX1A
SNARE complex (VAMP2, SNAP25, STX1a, CPLX3, CPLX4) (human): SNAP25, VAMP2, CPLX3, STX1A, CPLX4
SNARE complex (VAMP2, SNAP25, STX1a, STX3, CPLX1, CPLX3, CPLX4) (human): SNAP25, CPLX1, VAMP2, STX3, CPLX3, STX1A, CPLX4
SNARE complex (VAMP3, STX6, VTI1A) (human): VTI1A, STX6, VAMP3
SNARE complex (VAMP3, VAMP4, STX16) (human): STX16, VAMP3, VAMP4
SNARE complex (VAMP3, VAMP4, VAMP8, STX6) (human): VAMP8, STX6, VAMP3, VAMP4
SNARE complex (VAMP4, STX6, STX16, VTI1a, VTI1b) (human): STX16, VTI1B, STX6, VTI1A, VAMP4
SNF2L-RSF1 complex (human): SMARCA1, RSF1
SNX complex (SNX1, SNX6) (human): SNX1, SNX6
SNX complex (SNX1,1a,2,4, PDGF receptor) (human): SNX4, SNX2, PDGFRA, SNX1
SNX complex (SNX1a, SNX2, SNX4) (human): SNX4, SNX2, SNX1
SNX complex (SNX1a, SNX2, SNX4, EGFR) (human): SNX4, SNX2, SNX1, EGFR
SNX complex (SNX1a, SNX2, SNX4, INSR) (human): SNX4, INSR, SNX2, SNX1
SNX complex (SNX1a, SNX2, SNX4, LEPR) (human): SNX4, SNX2, SNX1, LEPR
SNX complex (SNX1a, SNX2, SNX4, TFRC) (human): SNX4, SNX2, SNX1, TFRC
SNX complex (SNX2), oligomeric (human): SNX2
SP1-MCAF2 complex (human): SP1, ATF7IP2
SRA-SRC-1 ribonucleoprotein complex (human): NCOA1, SRA1
SRC-1 complex (human): NCOA2, CREBBP, NCOA1, RO60
SRC-3 complex (human): NCOA2, NCOA3, IKBKB, CREBBP, CHUK, IKBKG, RO60
SRI homodimer complex (human): SRI
SRm160-SRm300 complex (human): LOC100132779, SRRM1
SRm160/300 complex (human): LOC100132779, SNRNP70, TRA2B, SNRPA1, SRRM1
STAGA core complex (SPT3-TAF9-GCN5 acetyltransferase complex) (human): KAT2A, TAF9, SUPT3H
